Organism: Xenopus laevis
Source: Alliance of Genome Resources disease annotations
Evidence codes: IEA electronic annotation

Associated genes (1):
- naglu.L (N-acetylglucosaminidase, alpha L homeolog): implicated via orthology, IEA based on NAGLU (Hsa)

Disease: Charcot-Marie-Tooth disease axonal type 2V
A Charcot-Marie-Tooth disease type 2 that has material basis in heterozygous mutation in the NAGLU gene on chromosome 17q21.
Identifier: DOID:0110178
Synonyms: autosomal dominant Charcot-Marie-Tooth disease type 2V; CHARCOT-MARIE-TOOTH DISEASE, AXONAL, AUTOSOMAL DOMINANT, TYPE 2V; Charcot-Marie-Tooth disease type 2V; Charcot-Marie-Tooth neuropathy, type 2V; CMT2V
Parent terms: is a Charcot-Marie-Tooth disease type 2; is a autosomal dominant disease
